Organism: Macaca mulatta
Source: Gene Ontology annotations
Aspect: molecular function
Evidence codes: IBA biological aspect of ancestor; IEA electronic annotation

Genes annotated directly (2):
- MYLK2: enables, IBA
- SPATA6 (spermatogenesis associated 6): enables, IEA; IBA

Genes annotated directly: enables, IEA (4):
MYOC, SPATA6L, CXCR4, MYO19

Further genes annotated to more specific terms (1):
- IQGAP3 (IQ motif containing GTPase activating protein 3)

GO term: myosin light chain binding
Binding to a light chain of a myosin complex.
Identifier: GO:0032027
Parent terms: is a myosin binding
Child terms with annotated genes: myosin VI light chain binding (1)
